16489042-SuppTable1a
Homo sapiens, Harmonizome dataset GeneSigDB Published Gene Signatures

Study: PMID:16489042
Link: http://genesigdb.org/genesigdb/signaturedetail.jsp?signatureId=16489042-SuppTable1a
Set type: PubMedID
Association: gene-PubMedID associations by PubMedID of publication reporting gene signature
Measurement: association by data aggregation

Genes (315):
ABCA3, ABCA8, ABLIM1, ACSL4, ACTR3, AKR1B10, ALOX12B, ANXA1, ANXA11, APOL1, AQP3, ARHGAP6, ARK2N, ARL14, ASPRV1, ATAD3B, ATF7, ATG14, AVEN, AZIN2, BACH1, CAPSL, CBR3, CBX5, CCDC73,
CCNB2, CCT8, CD40, CD55, CDC50B, CDK17, CDV3, CEND1, CFAP61, CHCHD3, CITED2, CLDN5, CLDN7, CLEC16A, CLTC, CMPK2, CNFN, COBLL1, COPG1, CORO1A, COX7B, CRCT1, CRH, CSTB, DBI,
DDC, DDX3X, DEFB1, DEFB103B, DEFB4A, DENND2D, DHX57, DLK1, DMKN, DNAH11, DRC1, DSC2, DSG3, DUOX1, E2F5, ELF3, ELMO1, ELMOD1, EMP1, EMP2, EPHX3, EPOR, EPS8L1, EPSTI1, ETFA,
ETFRF1, ETS2, EXD3, EXPH5, FAM216A, FBXL15, FBXL18, FBXO28, FBXO8, FGFBP1, FLG, FOS, FOXO4, FYRD1, GABARAP, GALNT12, GBE1, GBP2, GDPD3, GPSM1, GRAMD1B, GYPA, HAS3, HAUS5, HDAC3,
HEMGN, HERC6, HOPX, HPCAL1, HPS3, HSD3B1, ID1, ID3, IDI1, IFFO2, IFI44L, IFI6, IFIT1, IFT88, IL22RA1, INO80B, ITPR2, IVL, JAK1, JMJD7-PLA2G4B, KCNAB1, KCNJ3, KCNV1, KDM2B, KGD4,
KLHL21, KLK10, KLK11, KLK5, KLK7, KRT16, KRT2, KRT23, KRT6B, KRT80, KRTAP4-11, LAMP3, LCE3D, LCN2, LLGL2, LRRC1, LYPD3, LYPD5, MACROH2A1, MAL2, MALL, MAP2K5, MAP7, MAPK6, MAST4,
MDK, METTL21A, MKNK2, MOB4, MORC1, MPPE1, MPZL2, MREG, MTUS1, MUCL1, MYO19, NAPRT, NCOA7, NDEL1, NDUFA12, NDUFV3, NFATC2, NFKBIZ, NHERF1, NIF3L1, NRCAM, NTRK2, NUF2, OAS1, OAS3,
OBSL1, OPRPN, OR1G1, OSBP2, PAGR1, PALM2AKAP2, PAPOLA, PARVB, PCBP1, PCNT, PDE4DIP, PDXK, PDZK1IP1, PGLYRP2, PHACTR1, PI3, PITRM1, PLA2R1, PLAAT4, PLB1, PLCXD1, PLK2, PLSCR1, PODNL1, POF1B,
POU4F3, PPIF, PPIG, PPIL2, PPL, PPP2CB, PPP2R2A, PPP6R1, PRKAB2, PRKCI, PRR4, PSD3, PTGES2, PTK6, PTPRC, PYY2, RAB10, RAB11FIP1, RAB25, RAB3D, RAB6A, RAB9B, RABGGTA, RAD17, RALBP1,
RASAL1, RASSF8, RCAN1, REXO1, RFX7, S100A12, S100A16, S100A7, S100A8, S100A9, SACK1D, SCG5, SDC1, SDCBP2, SDCCAG8, SEMA4D, SENP7, SERPINB13, SERPINB2, SERPINB7, SIM1, SLAMF7, SLC30A10, SLC35A1, SLC6A12,
SLC7A1, SLPI, SMARCC1, SMC5, SMG1, SOX4, SOX5, SP3, SPAG17, SPIB, SPINK5, SPINK7, SPINT1, SPRR1A, SPRR3, SPTBN4, SRP19, SSH2, STATH, STK24, STMN1, STXBP1, SULT2B1, SYCE1L, SYCP1,
TACSTD2, TAPBP, TFAP4, TGM1, TGM3, THBD, TIMM8B, TMEM138, TMEM40, TMEM45B, TMEM54, TMEM68, TMPRSS11E, TMT1A, TNNI3K, TOM1L1, TOM1L2, TP63, TPP2, TRGC1, TRIM22, TRIM29, TST, TVP23B, TYMP,
TYROBP, UBC, URGCP, VSIG10L, VWF, WEE1, WNT3, YJU2B, ZDHHC13, ZMYND8, ZNF185, ZNF233, ZNF326, ZNF599, ZNF852
